Disease: Rod-Cone Dystrophy, Sensorineural Deafness, and Fanconi-Type Renal Dysfunction
Species: Rattus norvegicus
Database: Rat Genome Database disease ontology annotations
Identifier: DOID:9004658
Synonyms: RCDFRD
Parent terms: is a cone-rod dystrophy; is a sensorineural hearing loss; is a Fanconi syndrome
Evidence codes: ISO sequence orthology

Genes annotated directly (1):
- Rrm2b (ribonucleotide reductase regulatory TP53 inducible subunit M2B): ISO from OMIM; ISO from ClinVar PMID:06
